Regulator (lncRNA or gene): EGFR-AS1 (EGFR antisense RNA 1)
Species: Homo sapiens
Database: LncTarD

Positively regulated targets (2):
- EGFR (epidermal growth factor receptor): Gastric cancer, cell proliferation(+); Hepatocellular carcinoma, cell invasion(+);cell proliferation(-); Renal cancer, interact with protein, cell growth(+);cell metastasis(+);cancer progression(+); PMID 30138934, 26271667, 30770799
- RACK1 (receptor for activated C kinase 1): Glioblastoma, ceRNA(miR-133b), cell proliferation(+);cell migration(+);cell invasion(+);apoptosis process(-); PMID 31545240

Negatively regulated targets (4):
- p-STAT: Pre-eclampsia, cell proliferation(+);cell cycle(+); PMID 30338781
- EGFR,: Pre-eclampsia, cell proliferation(+);cell cycle(+); PMID 30338781
- MIR223 (microRNA 223): Non-small cell lung cancer, sponge, chemoresistance(+);cell proliferation(+); PMID 30431074
- p-JAK: Pre-eclampsia, cell proliferation(+);cell cycle(+); PMID 30338781
